microRNA set: regulation of chondrocyte differentiation (GO:0032330)
Species: Mus musculus
Database: miEAA, GO Annotations indirect mature

microRNAs (54):
- mmu-miR-122-5p
- mmu-miR-181d-5p
- mmu-miR-743b-5p
- mmu-miR-343
- mmu-miR-297a-5p
- mmu-miR-362-3p
- mmu-miR-539-5p
- mmu-miR-369-3p
- mmu-miR-532-5p
- mmu-miR-15a-5p
- mmu-miR-3087-3p
- mmu-miR-340-5p
- mmu-miR-741-3p
- mmu-miR-9-5p
- mmu-miR-466l-5p
- mmu-miR-344e-3p
- mmu-miR-214-3p
- mmu-let-7b-5p
- mmu-miR-495-3p
- mmu-miR-466i-3p
- mmu-miR-181c-5p
- mmu-miR-142a-3p
- mmu-miR-92a-3p
- mmu-miR-26a-5p
- mmu-miR-669f-3p
- mmu-miR-466m-3p
- mmu-miR-3062-5p
- mmu-miR-181b-5p
- mmu-miR-329-3p
- mmu-miR-3473c
- mmu-miR-199a-5p
- mmu-miR-1192
- mmu-miR-374b-5p
- mmu-miR-26a-1-3p
- mmu-miR-181a-5p
- mmu-miR-344d-3p
- mmu-miR-590-3p
- mmu-miR-20a-5p
- mmu-miR-17-5p
- mmu-miR-466k
- mmu-miR-3071-5p
- mmu-miR-466i-5p
- mmu-miR-7b-5p
- mmu-miR-1897-5p
- mmu-miR-324-3p
- mmu-miR-466o-3p
- mmu-miR-410-3p
- mmu-miR-142a-5p
- mmu-miR-466d-5p
- mmu-miR-124-3p
- mmu-miR-425-5p
- mmu-miR-511-5p
- mmu-miR-155-5p
- mmu-miR-24-3p
